Compound: PD179178
Species: Homo sapiens
Database: Probes & Drugs

Targets (4):
- POLB (DNA polymerase beta): biochemical pActivity 5.65
- APEX1 (apurinic/apyrimidinic endodeoxyribonuclease 1): biochemical pActivity 5.52
- RECQL (RecQ like helicase): biochemical pActivity 4.65
- FFP: biochemical pActivity 4.6
